Gene set: cockayne syndrome
Species: Homo sapiens
Database: Harmonizome dataset DISEASES Text-mining Gene-Disease Association Evidence Scores
Description: An autosomal recessive disease that is caused by rare mutations in two DNA excision repair proteins, ERCC-8 and ERCC-6, and characterized by growth failure, impaired development of the nervous system, abnormal sensitivity to sunlight (photosensitivity), and premature aging. (Human Disease Ontology, DOID_2962)
Set type: disease
Association: gene-disease associations from automated text-mining of biomedical literature
Measurement: association by text-mining

Genes (135):
- ERCC5 (ERCC excision repair 5, endonuclease)
- ERCC2 (ERCC excision repair 2, TFIIH core complex helicase subunit)
- XPA (XPA, DNA damage recognition and repair factor)
- ERCC6 (ERCC excision repair 6, chromatin remodeling factor)
- XPC (XPC complex subunit, DNA damage recognition and repair factor)
- ERCC3 (ERCC excision repair 3, TFIIH core complex helicase subunit)
- ERCC8 (ERCC excision repair 8, CSA ubiquitin ligase complex subunit)
- PGBD3 (piggyBac transposable element derived 3)
- GTF2H4 (general transcription factor IIH subunit 4)
- CSH2 (chorionic somatomammotropin hormone 2)
- XAB2 (XPA binding protein 2)
- UVSSA (UV stimulated scaffold protein A)
- DDB1 (damage specific DNA binding protein 1)
- POLR2I (RNA polymerase II subunit I)
- GTF2H5 (general transcription factor IIH subunit 5)
- DDB2 (damage specific DNA binding protein 2)
- ERCC4 (ERCC excision repair 4, endonuclease catalytic subunit)
- ERCC1 (ERCC excision repair 1, endonuclease non-catalytic subunit)
- SUPT4H1 (SPT4 homolog, DSIF elongation factor subunit)
- RAD23B (RAD23 nucleotide excision repair protein B)
- ZNF830 (zinc finger protein 830)
- CDK7 (cyclin dependent kinase 7)
- PGBD5 (piggyBac transposable element derived 5)
- OGG1 (8-oxoguanine DNA glycosylase)
- SMARCA4 (SWI/SNF related BAF chromatin remodeling complex subunit ATPase 4)
- BRIP1 (BRCA1 interacting DNA helicase 1)
- SMARCA1 (SNF2 related chromatin remodeling ATPase 1)
- SMARCA2 (SWI/SNF related BAF chromatin remodeling complex subunit ATPase 2)
- DDX11L8 (DEAD/H-box helicase 11 like 8 (pseudogene))
- DDX11 (DEAD/H-box helicase 11)
- HMGN1 (high mobility group nucleosome binding domain 1)
- CUL4A (cullin 4A)
- FEN1 (flap structure-specific endonuclease 1)
- USP7 (ubiquitin specific peptidase 7)
- WRN (WRN RecQ like helicase)
- EXOG (exo/endonuclease G)
- TP53 (tumor protein p53)
- DNAH8 (dynein axonemal heavy chain 8)
- TTF2 (transcription termination factor 2)
- LIG1 (DNA ligase 1)
- GTF2B (general transcription factor IIB)
- DDX21 (DExD-box helicase 21)
- GRWD1 (glutamate rich WD repeat containing 1)
- CCNH (cyclin H)
- CCNT2 (cyclin T2)
- RECQL4 (RecQ like helicase 4)
- SUPT5H (SPT5 homolog, DSIF elongation factor subunit)
- POLH (DNA polymerase eta)
- BAZ1A (bromodomain adjacent to zinc finger domain 1A)
- RBX1 (ring-box 1)
- PPIE (peptidylprolyl isomerase E)
- ENY2 (ENY2 transcription and export complex 2 subunit)
- TEAD1 (TEA domain transcription factor 1)
- DHFR (dihydrofolate reductase)
- MPG (N-methylpurine DNA glycosylase)
- GPR162 (G protein-coupled receptor 162)
- POLI (DNA polymerase iota)
- FRRS1L (ferric chelate reductase 1 like)
- PRPF19 (pre-mRNA processing factor 19)
- DTL (denticleless E3 ubiquitin protein ligase adapter)
- BLM (BLM RecQ like helicase)
- NEIL2 (nei like DNA glycosylase 2)
- ATR (ATR checkpoint kinase)
- PRKN (parkin RBR E3 ubiquitin protein ligase)
- PCNA (proliferating cell nuclear antigen)
- NFYB (nuclear transcription factor Y subunit beta)
- ATM (ATM serine/threonine kinase)
- CTCF (CCCTC-binding factor)
- DGAT2L6 (diacylglycerol O-acyltransferase 2 like 6)
- CBX3 (chromobox 3)
- IMMT (inner membrane mitochondrial protein)
- SLC9A7 (solute carrier family 9 member A7)
- MAP2K4 (mitogen-activated protein kinase kinase 4)
- GLB1 (galactosidase beta 1)
- STN1 (STN1 subunit of CST complex)
- BUB3 (BUB3 mitotic checkpoint protein)
- JUN (Jun proto-oncogene, AP-1 transcription factor subunit)
- MDM2 (MDM2 proto-oncogene)
- RPA2 (replication protein A2)
- POLR2A (RNA polymerase II subunit A)
- NTHL1 (nth like DNA glycosylase 1)
- TOP1 (DNA topoisomerase I)
- NFYA (nuclear transcription factor Y subunit alpha)
- PRKDC (protein kinase, DNA-activated, catalytic subunit)
- NEIL1 (nei like DNA glycosylase 1)
- RASA1 (RAS p21 protein activator 1)
- RAD51 (RAD51 recombinase)
- CDC7 (cell division cycle 7)
- DNAI1 (dynein axonemal intermediate chain 1)
- RNF34 (ring finger protein 34)
- XRCC5 (X-ray repair cross complementing 5)
- ATF3 (activating transcription factor 3)
- FERMT1 (FERM domain containing kindlin 1)
- MSH2 (mutS homolog 2)
- TDP1 (tyrosyl-DNA phosphodiesterase 1)
- TBP (TATA-box binding protein)
- TERF2 (telomeric repeat binding factor 2)
- MT2A (metallothionein 2A)
- H2AX (H2A.X variant histone)
- FES (FES proto-oncogene, tyrosine kinase)
- PARP1 (poly(ADP-ribose) polymerase 1)
- TWNK (twinkle mtDNA helicase)
- CDA (cytidine deaminase)
- SLC9A6 (solute carrier family 9 member A6)
- RRM1 (ribonucleotide reductase catalytic subunit M1)
- MDC1 (mediator of DNA damage checkpoint 1)
- BRCA1 (BRCA1 DNA repair associated)
- NDRG2 (NDRG family member 2)
- IFNB1 (interferon beta 1)
- GNMT (glycine N-methyltransferase)
- ELL (elongation factor for RNA polymerase II)
- FANCM (FA complementation group M)
- PTK7 (protein tyrosine kinase 7 (inactive))
- ACTB (actin beta)
- APTX (aprataxin)
- NEDD4 (NEDD4 E3 ubiquitin protein ligase)
- ATF2 (activating transcription factor 2)
- MCPH1 (microcephalin 1)
- ADA (adenosine deaminase)
- RAD52 (RAD52 DNA repair protein)
- ACTG1 (actin gamma 1)
- NEDD4L (NEDD4 like E3 ubiquitin protein ligase)
- EP300 (EP300 lysine acetyltransferase)
- ASNS (asparagine synthetase (glutamine-hydrolyzing))
- CHEK1 (checkpoint kinase 1)
- QDPR (quinoid dihydropteridine reductase)
- CALB1 (calbindin 1)
- COPS5 (COP9 signalosome subunit 5)
- CDKL5 (cyclin dependent kinase like 5)
- HBD (hemoglobin subunit delta)
- TREX1 (three prime repair exonuclease 1)
- FHIT (fragile histidine triad diadenosine triphosphatase)
- CDK9 (cyclin dependent kinase 9)
- BAX (BCL2 associated X, apoptosis regulator)
- PHGDH (phosphoglycerate dehydrogenase)
